Transcription factor: Tbxt (brachyury, T-box transcription factor T)
Species: Mus musculus
Database: TFLink, small- and large-scale evidence

Targets (2520):
Gpcpd1, Neurod4, Ppat, Egln2, Stag3, Hdx, Aplnr, Eefsec, Lnx2, Prkn, Rhbdd1, Fbxo36, Cdk13, Adgre5, Rad54l, Qtman, Wwox, Mcm3ap, Ddr1, Hnf1b, Akip1, Mical1, Prmt5, Cep120, Sec24a,
Dus1l, Cdk4, Paics, Tas1r1, Ocel1, Tbl3, Meis2, Pbrm1, Gm10720, Cit, Rab30, Man2c1, Xtbd1, Atrnl1, Atp6v1h, Adap1, Lrrc59, Prelid3a, Tcp11l1, Dbp, Rflnb, Trim30c, Gabpb2, Ndufaf1, Rbm18,
Msl2, Tspan33, Caprin1, Amfr, Pglyrp1, Zfp365, Rcsd1, Bmal1, Plekhg2, Dnmt3b, Sulf1, Prepl, Nckap1, Snai2, Ints1, Nr1h3, Cplane1, Rfc4, Ube2g2, Dcun1d1, Arhgap22, Ece1, Yes1, Txndc9, N4bp2l2,
Ppcs, Socs3, Irx1, Dus2, Fasn, Btbd7, Slc20a1, Fam53c, Kdf1, Sinhcaf, Gm21738, Plgrkt, Bloc1s2, Atg16l2, Rpap1, Zfyve9, Txnl4b, Eif2b5, Nop53, Abcc2, Ppil3, Unc5a, Slc30a4, Cdc123, Dgkz,
Klhl23, Pogk, Ptger4, Esam, Sema6a, Hcfc2, Pkdcc, C1ql4, Agbl5, Saal1, Mtdh, Tent2, Drc2, Foxh1, Epha3, Dll1, Eif4e2, Commd2, Mmachc, Slc7a11, Nudt7, Itga1, Dhx9, Cox5a, Supt7l,
Thumpd3, Wdhd1, Letm2, Fam199x, Psmb2, Sft2d1, Fam227a, Gm13283, Wdr43, Stau2, Dnajb3, Krtap10-29, Or5c1, Ssu72, Myom1, Mrpl3, Cdk12, Terf2, Bcl9, Kbtbd3, Mx2, Zfp664, Ccno, Serpinb6a, Dctd,
Fxr2, Wasf1, Foxq1, Rcor3, Wnt9a, Ly6h, Klhdc2, Flna, Rbm42, D5Ertd579e, Usp31, Tjp2, Htra2, Fasl, Spice1, Zfp760, Gtf3c3, Spint3, Ark2n, Ctnnb1, Ptpa, Pde7a, Ankrd29, Ddx21, Tbxas1,
Fut10, Slc39a10, Sav1, Ube2e1, Rab23, Gnl3, Slc35d1, Zfp791, Pou3f3, Ddost, Trip12, Ddx56, Parp6, Map7d3, Tex15, Rnf103, Itga6, Aebp2, Fam181b, Kptn, Limk2, Zfp975, Shisa9, Ptpru, Cpt1c,
Tcf12, Akt1, Cfap57, Synj1, Prkacb, Ewsr1, Flvcr1, Far1, Lars1, Hspb9, Ptov1, Ctbs, Ptprk, Tefm, Smarcd1, Camk1d, Cux2, Chmp4b, Phf12, Glcci1, Prrg2, Txnrd2, Barhl1, Gpn3, Maea,
Poli, Prr36, Tmem242, Nanog, Pou2f1, Pih1d2, Synm, H6pd, Asph, Cdk2ap1, Mrpl48, Doc2g, Chd9, Tlk2, Klhdc4, Nell2, Fbxo30, Cldn4, Hspa8, Fubp1, St18, Gata3, Fam171a1, Resf1, R3hcc1l,
Nbea, Neurog1, Zswim4, Tuba1b, Srpra, Tssk6, Ap1ar, Mocs1, Mynn, Aimp1, Sptan1, Cenpp, Rad9b, Tnnt3, Lrrc18, Slc4a2, B4galt7, Aatf, Kirrel1, Nrbf2, Gjb3, Zbtb38, Ulk2, Galnt2, Tmem69,
Mrpl1, Dpy19l4, Wbp1l, Suclg1, Slc60a2c, Grb10, Msto1, Clcn2, Prkdc, Taf5, Satb2, Dcph1, Wtap, Pakap, Kbtbd2, Calr3, 1110004F10Rik, Lzic, Tab1, Sart3, Gstm1, Vps9d1, Ddit3, Tnfrsf12a, Adamts1,
Map3k20, Gspt1, Fbxl3, Arhgef12, Selenom, Mau2, Pcna, Arhgef18, Ripply2, Rps12, Nrg1, Sema3a, Mdm2, Pdcd2, Adam33, H2aj, Spout1, Bpifb5, Wdr41, Uprt, Ranbp17, Ppp1cc, Cog7, Pik3cd, Eif4g2,
Ncbp3, Man2b2, Bag5, Ppp1r12b, Kif17, Prlr, Ctbp2, Mphosph10, Tmem67, Dhx57, Atp5mc2, Mc1r, L3mbtl3, Pfdn5, Pax3, Vps8, Dctn5, Kansl3, Wdr6, Iscu, Sdk1, Pcsk5, Bag2, Spc24, Aloxe3,
Casz1, Tmem60, Pik3r1, Mipep, Vps36, Gadd45b, Zcchc3, Osbp, Vmn2r23, Cdc40, Wdr75, Pcyt1a, Plekha2, Rps6, Ash2l, Matr3, Cog6, Osr2, Tnks2, Med4, Aup1, Akr1b1, Eif5a2, Cutc, Mcee,
Eprs1, Ppp1r1a, Psmb7, Cdv3, Zfp41, Cat, Mnd1, Aimp2, Snx12, Cuta, Faim, Tiam1, Pgm2, Gpc6, Uxs1, Cfap97, Pthlh, Ercc5, Dhx38, Pgam5, Psap, Wbp2, BC024978, Cdk16, Lrba,
Rasgef1b, Cyp51, Scamp1, Gabbr2, Hspe1, Svil, Tsga10, Tet1, Tbc1d12, Pdgfc, Phykpl, Siva1, Atg101, Cnga4, Tpd52, Prss53, Slitrk5, Prdx1, Rad23a, Patj, Als2cl, Rph3a, Spsb3, Insr, Actl6a,
Ggact, Gtpbp4, Cds1, Snrpd3, Cdipt, Ppp2r5b, Gm21861, Mcc, Rbm47, Sfpq, Sde2, Cdh10, Map7d1, Med1, Retreg2, Polr3c, Hmgn3, Lig4, Anxa2r2, Prpf39, Gtf2f2, Mri1, Ift56, Ppcdc, Zkscan3,
Trabd2b, Arhgdia, Vti1a, Nudt19, Cnppd1, Mnx1, Emid1, Ptbp3, Trip13, Limk1, Elavl2, Mtnd2, Zfp217, Mamld1, Nup214, Gp6, Rusc1, Rmnd1, Ciroz, Alyref2, Mesp2, Sfi1, Exd1, Slc35b2, Palm,
Dpm1, Wdr38, Mllt3, Ccar2, Gucd1, Rps9, Trap1, Gar1, Gm11175, Mfap3l, Dnajb11, Fdxacb1, Ripk4, Nlgn2, Scamp3, Hus1, Mapkapk5, Uck2, Gm43552, Zfp646, Rida, Nvl, Zfyve1, Mid1, Sema4c,
Tyw2, Arf6, Ddx42, Nr1d1, Six6, Nubp1, Acbd4, Polr3h, Ccn4, Cdk18, Frmpd1, Fam222b, Fh1, Gm10800, Smarce1, Rpl22, Fbxw2, Gfm1, Adgrg7, Nt5c2, Dapk3, Snrnp200, Sec11c, Spata31e2, Maml3,
Acsl6, Adra1a, Tyw5, Trub1, Akr1c12, Wtip, Immt, Il4i1, Pinx1, Srsf5, Psmc2, Pfkfb2, Mplkip, Exoc5, Get4, Arl8b, Zfp652, Brd9, Myf6, B4galt3, Ranbp9, Vdac2, Kif16b, Stk11, Ogt,
Slc25a39, Hspd1, Amer3, Smpd2, Pithd1, Naa60, Nsfl1c, Actb, Elk4, Noc2l, Phldb2, Lrp8, Vmn2r19, Atl3, Macrod2, Pikfyve, Tmem179, Tacc1, Hcfc1r1, Calm2, Samd3, Dlx6, Ccdc160, Slc6a12, Ddx50,
Sfswap, Suco, Nfkbid, Art3, Rgs12, Zdhhc3, Sidt2, Crebl2, Evi5, E2f7, Taf9, Tmem41b, Phf21a, Mef2a, Hes1, Itgb3bp, Setd2, Rpl18, Cep170, Vangl2, Mars2, Mrpl44, Actn1, Pgap6, Rnps1,
Zfp384, Rbm5, Phf13, Bzw1, Cd36, Yaf2, Ywhae, Tgm3, Slc4a5, Rmp64, Ddx51, Ptpn3, Dux, Rcc2, Ambra1, Slc7a6, Stk25, Smad5, Ttc39d, 2010315B03Rik, Kcnip2, Ddi1, Sirt1, Dpep2, 4930519P11Rik,
Gna11, Mtch1, Kiss1r, Fbxo42, Duoxa2, Zmiz1, Avl9, Usp28, Prrg4, Blmh, Mtif2, Rai1, Tmem229a, Tmbim1, Fam216a, Ssbp1, Ankrd6, Tom1l1, Psmc1, Ranbp1, Ipo7, Synpo, Glo1, Osbpl1a, Chd8,
Sh3rf1, Gpr146, Casp2, Mafg, Fpgt, Pstpip1, Pkn2, Stam, Srrm1, Abhd18, Zbtb4, Amph, Dut, Brdt, Akna, Tram1, Naa30, Gm5148, Gkap1, Chmp5, Ttc33, Lrriq3, Aacs, Eif1ad, Ccne2,
Ppp1r9a, Foxk2, Cacybp, Thap4, Slc35a3, Pigq, Smc5, Snx18, Fibp, Rpn1, Endov, Tmie, Ctsc, Serpina9, Spon1, Gapdh, Ahctf1, Usp42, Tmem41a, Isg20, Tdp1, Gfm2, Wdr90, Arrdc3, Snap47,
Mtmr2, Nkiras1, Pcdh9, Rev3l, Casc3, Cntnap2, Cltc, Qser1, Rps19bp1, Klf3, Ntan1, Dapk2, Zfp27, Ryk, Cnep1r1, Ddhd2, Atad2, Aars2, Zfp608, Sv2a, Rmi1, Zyx, Stat3, Ddx52, Washc2,
Prss16, Ptpn21, Dhrs13, Gtf2b, Mrpl39, Mtfr2, Trappc9, Fam220a, Ikbip, Gm10722, Snx17, Gtpbp10, Hdgf, Erlec1, Foxj3, Avpr1b, Tubgcp3, Jmjd1c, Rpl29, Stx16, Itga2b, Tspan9, Sema6b, Cfap126, Senp1,
Kmt2b, Cc2d1b, Ccl20, Ghitm, Ndufa13, Nol9, Tti2, Pip4p2, Tle3, Ndufs4, Nr2c2, Rhno1, Sirt4, Shcbp1, Kctd5, Vps37d, Crls1, Cdc42bpb, Asb3, Fgd4, Kmt2a, Zranb2, Khdrbs1, Zfp712, Sack1f,
Il15ra, Wdr47, Josd1, Arid1a, 4930404H24Rik, Spry1, Meiosin, Trim54, Timm44, Msantd3, Dync2h1, Fzd4, Taf1a, Tsr1, Tnfrsf11a, Rbsn, Tmem151a, Zcwpw1, Rprd2, Dpf1, Raph1, Hsdl1, Sptb, Mest, Washc5,
Magohb, Sanbr, Nhsl1, A730071L15Rik, Mrrf, Ap3s2, Nyap1, Galr3, Ppm1d, Paox, Zbtb20, Nos1, Ppa2, Lpin1, Zfp597, Tcof1, Acp2, Trp53rka, Cdkn2aip, Spink2, Brca2, Cdc16, Ywhaz, Zbtb16, Mcm3,
Ngly1, Pipox, Anapc16, Capn1, Uckl1, Ube2d3, Zdhhc7, Fchsd2, Trim2, Socs2, Rabggtb, Gadd45g, Elf1, Ap4m1, Pomgnt1, Pus7, Trim6, Xrn1, Pdzd2, Rps19, Dmap1, 9430015G10Rik, Pwp1, Hinfp, Tmod2,
Pdzd7, Nsd1, Lancl2, Pomp, Hfm1, Esyt2, Btg3, Sgo2, Zfp280d, Agfg1, Rab12, Abitram, Spo11, Dad1, Ildr2, Pnn, Lonrf1, Rbbp7, Zc3h6, Taf5l, Josd2, Cfap54, Eef1akmt2, Zpbp, Ano8,
Myo7a, Ctnna1, Hs6st2, Trip4, Mtmr14, Maf, Kdm5b, Gjd2, Ncam1, Grm2, Tbc1d7, Mrpl30, Phtf2, Fhip1a, Rnf7, Hoxd8, Gtf2e2, Picalm, Nek7, Nrdc, H2bc18, Cyp2d26, Mapk8ip2, Cdh20, Zfp438,
Vrk2, Slc7a7, Tmem9, Lrch3, Ubfd1, Vps29, Exosc7, Aldh3a2, Dynlt2b, Slc29a1, Btbd1, Ppp1r3e, Lzts2, Lrrc8a, Alkbh3, Cops8, Ccdc50, Trank1, Ube2d2a, Cipc, Elovl7, Rab29, Scg5, Rnf187, E2f4,
Cdc42bpa, Ro60, Odc1, BB014433, Kifc3, Timm22, Schip1, Lrsam1, Snap23, Kctd14, Vcpkmt, Fra10ac1, Tma16, Abi2, Col13a1, Ramp2, Nfia, Zfp398, Arhgef1, Mia2, Arid3b, Rbl1, Stx18, Vstm2l, Cnot7,
Trpm8, Prkag2, Bscl2, Tpk1, Sik3, Lhx1, Zfp341, Mllt1, Cep104, Myl12a, Rab39a, Ahcyl1, Mepce, Apc, Srp19, Mrs2, Edrf1, Atp5pd, Ssh2, Tph1, Hemk1, Dnajc2, Eloa, Cdk1, Rad51b,
Ecd, Fus, Pank3, Gemin7, Tmem108, Zfp990, Pfas, Hibadh, Apbb1ip, Mov10, Mrpl21, Tafa3, Fam110d, Mtnd1, Mterf4, Ercc1, Ppp4r3a, Atp5mj, Noc4l, Cyb5r4, Birc5, Tmem33, Pemt, Foxp2, Xrcc6,
Pls1, Atraid, Deptor, Rpl3, Zpbp2, Tfb2m, Patz1, Kcnmb4, Syt14, Arhgap1, Zdhhc16, Med16, Ghr, Myzap, Ccdc59, Dusp1, Idh1, H2ac25, Hps4, Strn4, Vgll4, Kat6a, Ptpn11, Gng10, Gtf2i,
Fmnl3, Ppp1r10, Exoc2, Mettl22, Acmsd, 1810010H24Rik, Hoga1, Tcf25, Wipf2, Ssbp2, Disp1, Ccdc163, Cd55, Slc13a3, Rabgap1l, Tgif2, Gm28891, Tmem163, Hexa, Lsm7, Vps54, Polr1has, Zfp988, Ciapin1, H3c1,
Dusp6, Foxm1, Eif3e, Spata6, Rad52, Exosc1, Ormdl3, Rad17, Lrig1, Nup54, Crlf3, Slu7, Naa40, Cpne4, Thoc1, Katnal1, Mrps31, Zfp809, Tbc1d9, Repin1, Usp46, Gsx1, Elf2, Rasgrp3, Ift54,
Mtarc2, Thsd4, Czib, Pfn1, Nt5m, Adnp, Ears2, Chid1, Dnajb5, Guf1, Ephb2, Camkmt, Smad7, H2az1, Cyp2s1, Duxf3, Rnf216, Col1a1, Zmat4, Sugp1, Pink1, Cstf2t, Ttc9, Tkt, H1f4,
Tbl1x, Urb2, Fam149a, Tlr3, Col19a1, Mcmbp, Mlst8, Kdm4c, Sorbs2, Wdr25, Rab37, Rprd1b, Sf3b2, Lasp1, Glud1, Tktl2, Med12, Bloc1s6, Banp, Or8u8, Snu13, Trmu, Zfp369, Dnaaf11, Set,
Dlgap3, Dusp19, Dpy30, Fau, Efnb2, Dnajc27, Scrib, Trp53rkb, Naa16, Apol10b, Camk2n1, Zc3h18, Ppfibp1, Rab32, Ripply1, Myof, Slc27a6, Ice2, Ugcg, Slc5a6, Itgav, Sp140l2, Calcrl, Emb, Acsf3,
Pcif1, Stxbp4, Pcdhgc4, Cutal, Vps37b, St3gal2, Lmnb1, Nrxn1, Loxl4, Gramd4, Mycl, Gtf2h3, Ttc8, Usp3, Ube2i, Sem1, Plekhg1, Gcat, Fbxo24, Rnpep, Pabir1, Rpl37a, Mcm7, Pcbp2, Cpsf1,
Smpd5, Adgrb3, Plac1, Rgs6, Rhof, Tdrd3, Naaa, Trpv4, Cst3, Atp11a, Dnaaf1, 2210016L21Rik, H2bc4, Pomgnt2, Chac2, Tmem87b, Dand5, Wwp1, St8sia4, Rora, Rcor2, Shank1, Map2k5, Gatad2b, Secisbp2,
Gnpat, Med27, Fam227b, Alg10, Zfp518a, Spag9, Ppil4, Dock11, Zfp553, Slc9a1, Gnpda1, Maip1, Kpnb1, Gdi2, Plcb1, Mcm4, Cped1, Flii, Epn1, Pknox1, Mtnd3, Mtss2, Agap2, Tex29, Sh3bgrl2,
Aars1, Sc5d, Uba5, Cmtr1, Mtmr7, Foxb1, Rfx1, Mbip, Atf5, Kctd2, Rwdd1, Slain1, Psmd12, Ralgps2, Eif1b, Svop, Dock5, Ang, Tk1, Gorasp2, Sdf4, Cenpl, Wac, Limch1, Aoc1l3,
Hsp90aa1, Sv2c, Chd1l, Mtmr11, Pxdn, Nsmce2, Rapgef6, Ncbp2, Btrc, Nubpl, Slc1a2, Nmnat1, Rrm1, Agtrap, Nif3l1, Abhd4, H2-T24, Pdp1, Kctd12, Gng4, Pitx2, Ptpn9, Zscan26, Pgrmc2, Tubgcp4,
Cdiptos, Zfp989, Azi2, Tle1, Camkv, Dstyk, Jade2, Mab21l2, Sgms1, Ccdc92b, Zc3h14, Clptm1l, Fdxr, Zfp668, Lnpep, Nuak1, Cxxc5, Nol7, Rcbtb2, Tatdn3, Nipbl, Enc1, Calhm2, Rubcn, Dlgap4,
Gm20390, Natd1, H2ac20, Eif4a2, Phactr4, Rnf227, Zfp395, Man2a2, Calca, Miga2, Adora2a, Itgb1, Rnf44, Midn, Fam98a, Mmp21, Cdca7, Bnc1, Rnf125, Rpl7, Ss18, Csdc2, Tmem267, Gria2, Rrp7a,
Zdbf2, Prxl2a, Gmppa, Ndfip2, Tpt1, Rabepk, Aagab, Mpzl3, Scel, Gcn1, Zmynd12, Vamp4, Elavl4, Lrrc27, Ift27, Wnt5a, Ylpm1, Fubp3, Psmg3, Rdh14, Adam17, Tmcc3, Dnai2, Snhg16, Rgma,
Pacrgl, Brme1, Camk1g, Polr3gl, Gm10715, Mixl1, Cdkn2a, Slc35b4, Gm5444, Zfp386, Smg7, Tzmp1, Zfp292, H1f2, Reps1, Mitd1, Armc1, Fam169a, Efcab7, Rpl23, Hivep2, Mast1, St3gal5, Skil, Tmem170b,
Rabif, Pdlim3, Nosip, Rbm17, Zfp593, Secisbp2l, Spred1, Dll3, Rbm19, Nol4l, Tsc22d2, Azin1, Gm26965, Pgap2, Frg2f1, Cdk8, Tmem214, Pus10, Dab2ip, Commd6, Ddit4, Phf3, Ppp2cb, Spef2, Pafah2,
Gm42878, Eif2b4, Dnajc16, Pts, Tob2, Wbp11, Phf21b, Adgrl3, Ufsp2, Sec24b, Stk39, Zfp87, Foxred1, Irf7, Tnfaip8, Bcorl1, Usb1, Rad18, Ankrd46, Gm10719, Rex2, Pex13, Bivm, Hnrnpk, Plekhm1,
Cplx3, Myl12b, Bmp2, Krt39, Spmip8, Etv4, Sdc2, Rbm44, Adat3, Akap10, U2surp, Gm26938, Hspb8, Sesn2, Megf9, Thap12, Pls3, Srsf11, Stradb, Cops2, Wdr45b, Sdhaf3, Pms1, Socs4, Pola1,
Cyp2d11, Nphp4, Gm43302, Zmpste24, Kbtbd4, Myo18a, Fnbp4, Cep89, Nup93, Scamp4, Aurka, Khdc4, Tlr11, Fitm2, Gm10718, Phip, Tor1b, Fmnl2, Slc25a29, Skp2, Sbf2, Bag1, Ptpn4, Rnf41, Magoh,
Csnk1d, Ube2b, Bmpr1a, Ripk1, Eps8l1, Reep5, Wipf3, Mrpl12, Slc25a22, Nelfb, Adgrv1, Ice1, Znfx1, Foxp1, Slc12a2, Zbtb24, Pum2, Eif3b, Slc35a1, Fastk, Eef1b2, Acaca, Tm6sf1, Ankrd66, Pde4d,
Scaf1, Zfp3, Cnn3, Zfp523, Mbd3, Slc6a6, Tmem184a, Zfp748, Siah2, Fermt1, Tars2, Ube2j2, Terb1, Ubqln2, Nrxn3, Srrd, Dsp, Ubc, Rundc3a, Upp1, Gpc4, Gm10717, Scrt1, Zfp408, Phf20l1,
Tab2, Eps15, Cc2d1a, Efna1, Pten, Zbtb37, Myef2, Mtnd4l, Fam78a, Fam169b, Syne3, Notum, Efnb3, Hlf, Map3k2, Cdh2, Gipc1, Nup50, Epb41, Tex261, Metap2, Mnat1, AY761185, Pcbp1, Trip11,
Hc, Sap30bp, Clvs1, Vps25, Epb41l2, Dcp1a, Vps13b, Nop16, Crbn, Rpp14, Sacm1l, Abca14, Isoc1, Hnrnpa2b1, Capn15, Sbk1, Fst, Osbpl5, Irs1, Asphd2, Prex2, Trmt13, 8030441M13Rik, Diaph3, Zfhx4,
Palb2, Arhgap12, Ca11, Bptf, A530084C06Rik, Nprl3, Gnb2, Mnt, Igf2bp3, Ccnl1, Msi1, Sh2d5, Sppl2b, Ralgapa2, 3110070M22Rik, Epo, Calm3, Eva1c, Neurl4, Myc, Auts2, Zscan25, Ets1, Selenot, Atxn7l2,
Mtnd4, Pop1, Samd12, Exo5, Nfix, Fbxo34, Gstcd, Fam236d, Frmd4b, Scamp5, Catsper2, Plcxd1, Ecpas, Defb1, Fcho1, Smim14, Rep15, Sos1, Topors, Ube4b, Slc30a3, Dock10, Lamtor5, Sash1, Ap1g1,
Gbp6, Ptgr2, Slc25a17, Atxn7, Abca3, Cep250, Fmc1, Nfib, Me3, Ncoa7, Mrps18b, Vdac1, Cxxc4, Ehmt1, Ebp, Micos13, Cdhr1, Recql5, Chchd2, Slc31a1, Septin11, Cramp1, Mex3b, Mterf3, Musk,
Dhcr7, Yipf2, Rbm34, Rab43, Cdhr4, Abl1, Marveld2, Dhx33, Mtcl1, Hoxa11, Cilk1, Dlst, Prrc2c, Poldip3, Osbp2, Psmd13, Sphk2, Kif20b, Ankrd27, Usp47, Lpar1, Srarp, Trib1, Srrm4, Egfr,
Vps72, Tpst1, Rad54l2, Cyp26a1, Crxos, Peak1, Mrps18c, Crtap, Ciz1, Cdt1, Tfrc, Ndufa10, Drg2, Esco1, Hnrnpf, Zfpl1, Ubl7, Jmjd6, Zfp609, Slc47a1, Erlin1, Cdca5, Plpp2, Plscr1, Tmem222,
Arg1, Tle4, Chp1, Rassf9, Pcbp4, Ndor1, Dedd, Mtco2, Sucla2, Ankle2, Popdc2, Nefm, Gtf2h2, Slc35b3, Ppp4r2, Ndrg1, Adprhl1, Pom121, Pam, Rbbp5, Pde8a, Chrna10, Slc12a9, Lrrc8d, Wars1,
Rpl27, Cited2, Adrm1, Gm20537, Oxsr1, Hook1, Sycn, Tbx3, Ptk7, Atp8b1, Usp30, Actr3, Ift172, Tor1aip1, Pak1ip1, Slc4a1ap, Slc39a13, Uap1, Cp, Pomc, Syf2, Btbd10, Zc3hav1l, Baiap2, Mdga1,
Cenpw, Nr2e1, Mbtd1, Hoxb2, Dffb, Abhd13, Uspl1, Numb, Slc33a1, Dhx40, Rps29, Lsg1, Wiz, Paip1, Depdc7, Vmp1, Polr1h, Pcsk6, Nebl, Gja3, Rbck1, Tex2, Prkab2, Psmc3ip, Pkm,
Phlda3, Tnc, Mycbp2, Mapk8, Ston2, Tmbim4, Cd276, Pds5a, Itpripl1, Wnk4, Pik3ca, Aar2, Chst15, Mtnd5, Mast2, Uqcrc1, Ndel1, Gm9758, Slc39a9, Gnai2, Bbc3, Kdm3a, Rnpepl1, Cops7b, Tut7,
Pon2, Zcrb1, Mtnr1a, Rhpn2, Rmnd5a, Hrh3, Ap5m1, Ctdp1, Plk5, Dars2, H2bc21, Cpap, Ncoa2, Rtel1, Evx1, Tmem70, Acot5, Gpr108, Cd80, Tada2a, Fbxl14, Adam3, Rapgef1, Rpl30, Wnt8a,
B3galt1, Taf1b, Shb, Eif2b1, Necap2, Rab34, Rpl15, Selp, Jarid2, Tarbp1, Lamp1, Akr1c19, Usp10, Fam133b, Pop5, Gm20715, Ctu2, Mtap, Fkbp10, Slc12a6, Plekha7, Coch, Eif5b, Pdgfra, Rnf43,
Atg16l1, Tbp, Crtam, Pax9, Tmtc1, Cln6, Kmt5a, Ncoa4, Ptk2, Gas1, Slc36a1, Ndufa9, Ptgs2, Marchf4, Dusp12, Nek4, Cpsf6, Hsdl2, Cfap298, Inpp4b, Plagl1, Spred2, Gap43, Bcl7b, Zscan22,
Dtx1, Crb1, Prickle1, Sec22b, Abhd11, Cdyl, Ints12, Mcoln1, Dbt, Safb, Ddx39a, Ezh1, Kctd4, Tanc2, Wdfy1, Hnrnph1, Cby1, Trmt2a, Slc71a2, Crtc3, Snrnp27, Poglut2, Tnpo1, Hsp90ab1, Mecom,
Pus3, Haus3, Map2k6, Cyyr1, Trim44, Klk7, Ano6, Dot1l, Fam149b, Gm17535, Sar1b, Slc39a11, Psmf1, Nudt9, Tssc4, Tbccd1, Elmo2, Usp8, Gpld1, Dnm1, Ccni, H3-3a, Xkr6, Ppp4r1, Ccm2,
Fgfr1, Atad2b, Ak6, Safb2, Dtwd1, Ctif, 2810408A11Rik, Cdx2, Zfp382, Bcl11b, Edem3, Slf2, Meaf6, Cyb5b, Mfsd8, H4c1, Irx3, Slc25a23, Sp5, Kcnu1, Klc1, Lrp12, Ptgr3, Bambi, Lemd1,
Mesd, Dcaf10, Slc25a21, Tns1, Tmco6, Mdga2, Nup35, Stx2, Dnajc1, Arhgef16, Sccpdh, Naxe, Pphln1, Trak2, Atg4b, 2010109A12Rik, Ginm1, Pi4kb, P3h4, Rev1, Tor1aip2, Cdk5, Crtc1, Snrpa, Ift46,
Top2a, Arsa, Thoc6, Dis3l, Prag1, Zfand5, Cpa2, Apbb2, Pdik1l, Gm21985, Pdzd8, Ahdc1, Atp13a4, Ppp2r3a, Zscan29, Letmd1, Chd7, Tmprss11b, Pkn3, Nle1, Ppil6, Amotl2, Trip10, Grcc10, Ptgir,
Mmaa, Sin3b, Afmid, Pfn2, Tex30, Park7, Gpam, Ivns1abp, Cop1, Zbtb40, Yjefn3, Mafa, Tmem101, B4galnt1, Slc35e4, Gem, Thg1l, Ndufs1, Or2b11, 4930535I16Rik, Clcn3, Resp18, Map4k4, Mlec, Spryd3,
Tbck, Naa15, Csrp1, Ctc1, Acer2, Aasdhppt, Mideas, Lrp6, Calm1, Brd2, Nufip2, Mrpl51, Rnf149, Nbeal1, Marchf6, Erp44, Scd2, Mettl15, Aox3, Zfp644, Naa20, Sdr39u1, Sgk3, Nsl1, Hif1an,
Gltp, Paf1, Nkapd1, Atmin, Creb3, Zfp24, Pcmtd1, Uba52, Glg1, Ptpn18, Ubald1, Donson, Tln1, Nfe2l2, Kcnc1, Mllt10, Fzd10, Rras, Gtf2h1, Kcnab2, Mapk6, Prdx2, Slc15a5, Ube2q1, Nubp2,
Myo10, Ctcf, Tlk1, Nme1, Bcar3, Bcat1, Cul4a, Dnttip2, Gm3336, Trmt1, Heatr3, Fbxw8, Megf6, Smg1, Hjurp, Tomm22, Arap1, Msc, Herc2, Cacng2, Gm5447, Tmem256, Ppm1b, Sdc4, Racgap1,
Btbd3, Vps37a, Bcl2l11, Zfp148, Tmem203, Cartpt, Gm21996, Glra1, Heatr1, Nfkbiz, Trafd1, Rpl7l1, Nudt5, Ogfrl1, Dnmt3a, Krr1, Asxl2, Nr4a1, Rnf115, Mark2, Got2, Zfp560, Rgs2, Fyttd1, Eml6,
Pea15a, Orc5, Ighmbp2, Sh3bgrl, Ddx25, Ss18l2, Ndufs3, Lfng, Lrrk1, Pds5b, Ocstamp, Pik3r2, Fgfr2, Kdm1a, Trmt10c, Gm42688, Harbi1, Nr6a1, Unc13a, Dnajb14, Ptk2b, Wdr70, Zfp740, Nsa2, Oxsm,
Lsm14b, Gm29427, Akt2, Pou6f1, Hoxb1, Kansl1, Gnas, Trbv12-2, Fgfr3, Apaf1, Ppt1, Casp12, Mrpl34, Krt19, Scg3, Tsc1, Trappc10, Gpatch8, Uba2, Rab33b, Fbxo7, Iqch, Ncapd2, Champ1, Fam8a1,
Ccnt1, Senp7, Fgf5, Hnrnpu, Hspa12b, Ndufab1, Gtf3c6, Cer1, Rbfox3, Rfwd3, Olfml2a, Acad11, Pfkfb4, Ppp2r5e, Ccz1, Csnk1g1, Klhdc9, Prkaa1, Hbs1l, Trim17, Msgn1, Rabggta, Setd5, Scara5, Hes6,
Spx, Zfp786, Wdr93, Rcan1, Pxk, Pdia3, Gdf3, Acot7, Arid2, Ppp1r12a, Kmt5b, Fbxl19, Ncbp2as2, Desi1, Adamtsl2, Slc26a2, Zbtb7b, G2e3, Ccdc47, Gm11168, Prelid2, Shc1, Ttc39a, Pex3, Zfas1,
Ift140, Atg4c, Akt3, Sugct, Nphp3, Mycn, Calml3, Rbm43, Synj2, Scaf4, Ypel1, Foxa2, Greb1, Cnst, Ubl3, Utp3, Cth, Cox16, Rnf225, Akr1b10, Hps5, Pabpc4, Rsbn1, Cdc25b, Mettl23,
Zfp276, Banf1, Pcid2, Magi1, Chst2, Klhl36, Pabpc1, Rangap1, Tsku, Necap1, Popdc3, Mug1, Ppip5k2, Olig1, Ccdc15, Duox2, Elp1, Slc39a3, Slc48a1, Ccdc88a, Vps51, Acat1, Cox7a2, Golga3, Chmp2a,
Poln, Cyfip2, Coq2, Syne2, Scn2b, Cyb561, H1f3, Tnnt2, Atp9a, Dna2, Mtmr9, Bola2, Mrpl49, Gfi1b, Ranbp6, Coasy, Tbl1xr1, Sart1, Dph5, Uchl5, Klhl21, Golga7, Tph2, Rragc, Krtap12-21,
Etl4, Lgr4, Kbtbd6, Asb4, Etv1, Enthd1, Tti1, Ppwd1, Wdr36, Pprc1, Qrich1, Prkcz, Polr3b, Otud4, Zfp36l1, Tbcd, Mfsd2a, Ctdsp1, Slc60a2b, Rlf, Mettl25, Ccdc74a, Cenpu, P3h2, Ajuba,
Sf3b1, Bri3, Rrp1b, Cdk5rap1, Hmg20a, Wwc2, Syn3, Mkrn3, Birc6, Ndufs7, Dnajc14, Hsp90b1, Rcan3, AA474408, Irf2bp1, Cox11, Degs1, Helq, Tcea2, Zdhhc6, Ccdc22, Hdc, Bcl7c, Sestd1, Cnih4,
Zcchc4, Fstl5, Mogs, Emc9, Palld, Bphl, T, Atxn2l, Casp9, Nuak2, Emc7, Zfp11, Zfp423, Ints6, Psd3, Mrpl20, Atg13, Insyn1, 1810024B03Rik, Gtf2h4, Mrpl58, Btbd8, Dnajb4, Snx10, Gnai1,
Zdhhc2, Adamts20, Opa1, Ints10, Anapc4, Memo1, Naf1, Fam161b, Map4, Tbc1d19, Olfm3, Tanc1, Ccr9, Otud6b, Aig1, Rsl1d1, Atoh8, Pms2, Irf2bpl, Polr1d, Dvl3, Zfp319, Jmjd4, Chmp7, Efemp2,
Uggt1, Rdh10, Pigm, Gtf2a1, Yap1, Gm10406, Uhrf2, Cfap20, Homer3, Tpbgl, Zc3hc1, Bms1, Rbm39, Prdm15, Nol8, Cdc14a, Clk1, Smad3, Dnajb6, Rps20, Antxr1, Wdr7, Lrfn4, Dym, Gm11733,
Akap11, Trpm1, Zfp119a, Slc3a2, Nbeal2, H3c2, Ccbe1, Ist1, Syt15, Vangl1, Otub2, Axl, Wnt5b, Rmdn1, Akirin1, Osbpl7, Med9, Eapp, Adgrd1, G3bp2, Rab3gap2, Zfp114, Fyb1, Psph, Ctps1,
Syncrip, Galk2, Rfesd, Stag1, Ccng2, Marchf8, Nabp2, Lin9, Kif18a, Ccdc107, Coa8, Ubqln1, Smim8, Adgrl2, Syt11, Sppl2a, Mtg1, Ccnq, Etv5, Trdmt1, Srsf7, Ube2k, Furin, Aass, Arfgef1,
Mtf2, Paxbp1, Rnf166, 6820408C15Rik, Pla2g4f, Kcnj4, Phf19, Large1, Ric3, Vps28, Cnot8, Noct, Kcnma1, Ccdc57, U2af1, Abtb3, Rbm4b, Dennd6b, Zc3h15, Stard10, Aff1, Btnl1, Coq9, Nfat5, Invs,
Ssbp3, Irf2bp2, Dennd2c, Mettl5, Mgat1, Spop, Ubap2l, Pmepa1, Mpped2, Eif3f, Vmn2r24, Atxn2, Fem1al, Tnni3k, Pole3, Gmfb, Rnase4, Rimkla, Fgf9, Npepl1
